ZNF439 (zinc finger protein 439)
Homo sapiens, ChEA3 tissue library, osteoblast

Content: genes co-expressed with the factor in samples of this tissue

Co-expressed genes (300):
AP4E1, EVI5, ZNF44, NEK7, HEATR5B, AKAP9, DOP1A, UBR2, ZNF234, LRP6, STRN3, ITSN2, TANGO6, PKD2, DEPTOR, ZNF761, DENND1B, RANBP2, HYCC2, UBR3, ANKIB1, ZNF549, ARID4B, DIPK1A, ZNF28,
OSBPL8, PURA, ZNF773, GLS, ZNF189, LNPEP, MFN1, ZNF671, KDM5B, ZNF229, OSBPL2, FNDC3B, MYO1H, ALS2, RAB3GAP2, BRAF, ZNF570, ATOSA, VCPIP1, ZNF132, MAN1A2, PCDHGB3, USP38, ZMYM6, RELCH,
ZNF566, KCTD20, LONP2, AFF4, TRIM13, VPS13A, ACVR2A, GJA1, SLC33A1, HMBOX1, SEL1L, DHX32, ZNF638, VPS13B, MICAL3, GON4L, ARFGEF1, SNX30, CPN2, SNX13, FKBP9, USP34, DENND2C, DORIP1, EXOC6B,
ATP13A3, SETX, DDHD1, SKIC3, LMBR1, CNTNAP3B, RNF11, ATP11B, KIDINS220, ZNF616, MAP2K4, GOLM2, ZNF800, DGKH, ZNF559, BRD10, USP9X, TMEM117, ACOX2, PDZD8, PPP3CC, ATP10D, CCSER2, BTBD9, ZNF225,
ZNF417, GOLGB1, RNF180, SAMTOR, SETD7, HECTD1, SLC30A7, RAB3GAP1, SGMS2, ZNF287, CPD, LRRC37A16P, ZNF221, TRIP12, RASSF9, ZNF585B, FBXL17, ZNF528, LRRC37A2, ACOX1, SLC30A4, DNAJC3, SLC35F4, ANKRD42, ZSCAN30,
DMXL1, SRPK2, WDR7, EOGT, RP11-274B21.1, RP11-113D6.10, THADA, ZNF776, ZNF224, PALS1, TAOK1, NOTCH2, MINDY3, MAP1A, PLEKHA3, GPATCH2L, ZSCAN20, FANK1, ATP2C1, ANKRD6, MON2, ZNF333, VWA8, SCAF11, ZC3H11A,
CLASP2, ZNF148, FRS2, MPDZ, PHACTR2, CALHM5, NPIPB4, CLN5, NAA30, ATMIN, SNX25, GPR83, BNIP2, ZNF772, ZNF491, ZNF75A, ZNF708, ZYG11B, MBNL1, DDI2, PIGN, SERINC3, ZFP3, ZNF45, LMO7,
MTERF1, MED13, ZNF763, UBE4A, TEX35, SCYL2, ITGAV, ZNF468, BPTF, ANKRD26, TPRXL, EDEM3, TRAPPC8, ZNF81, VPS8, PIK3C2A, CCDC144BP, FAT1, ZNF12, ARHGAP12, ZNF280D, ZMYM4, SLC4A7, RALGAPA1, USP15,
AC063976.7, DNAJC16, BMPR1A, CDH11, MIB1, PPIP5K2, ZNF75D, ATP5F1AP10, BLTP1, DMXL2, PLEKHA8, TBCEL, DTWD2, SHPRH, SLC9A6, NF1, TLR6, ASCC3, FAM13B, TRIM33, NFATC3, PDLIM5, ZNF329, AOPEP, UBE2Q2P1,
RP11-792A8.3, ARHGAP31, HYDIN2, IDE, GNAQ, DNAJB14, CACUL1, TEP1, ATG2B, GOLGA2P11, GS1-124K5.10, ANK3, ARMCX5, ZDHHC21, AC013264.1, ZNF529, ZNF615, ZNF780A, PCDHGB1, CHIC1, RXFP4, FAM151B, UBN2, TBX18, SCARB2,
MACF1, ATAD2B, NPHP3, TRAPPC11, LCA5, ITPR2, TCAF1, AKR1E2, ARFGEF2, BST1, EPDR1, CLCC1, CCDC144A, NUFIP2, MAGI1, UBR5, PPP1R12B, DNAJC13, PHF20L1, ZNF846, WWP1, TRAPPC10, MBD5, USP45, BACH1,
ZNF136, FAM106A, ZBTB40, EFCAB6, LPP, CTBP2P8, TMEM181, B3GALNT1, KTN1, FBXO3, VPS50, DGKE, BMS1P2, TNKS2, ZNF623, GPR135, SPOPL, GXYLT2, PTAR1, RP11-15G8.1, CHD9, BRWD1, VCAN, SNX14, ZRANB1
